leukotriene A4 biosynthetic process (GO:1901753)
Homo sapiens, miEAA, GO Annotations indirect mature

microRNAs (2):
hsa-miR-125b-5p, hsa-miR-19a-3p
